# ICD10:G56

Organism: Homo sapiens
Source: DISEASES (Jensen lab), knowledge channel; confidence from 1 to 5

Genes annotated directly: confidence 5, MedlinePlus (8):
TTR, IL6R, COL5A1, SH3TC2, COL11A1, GSTM1, BGN, COL1A1
